# gap junction channel activity involved in atrial cardiac muscle cell-AV node cell electrical coupling

Organism: Danio rerio
Source: Gene Ontology annotations
Aspect: molecular function
Evidence codes: IBA biological aspect of ancestor

A wide pore channel activity that enables a direct cytoplasmic connection from an atrial cardiomyocyte to an AV node cell. The gap junction passes electrical signals between the cells contributing to cardiac conduction.

Genes annotated directly (1):
- gja5a (gap junction protein, alpha 5a): enables, IBA

Identifier: GO:0086076
Synonyms: gap junction channel activity involved in atrial cardiomyocyte-atrioventricular node cell electrical coupling
Parent terms: is a gap junction channel activity involved in cardiac conduction electrical coupling
